Organism: Mus musculus
Source: Mouse Genome Informatics, Mammalian Phenotype annotations of single-gene genotypes

Genes whose perturbation gives this phenotype (3):
- Acvr2a (activin receptor IIA): Acvr2a<tm1Zuk>/Acvr2a<tm1Zuk> PMID:7885474
- Amh (anti-Mullerian hormone): Amh<tm1Bhr>/Amh<tm1Bhr> PMID:10579345
- Sod1 (superoxide dismutase 1, soluble): Sod1<tm1Leb>/Sod1<tm1Leb> PMID:9724058

Phenotype: suppressed circulating follicle stimulating hormone level
repression of secretion into the blood of FSH, the hormone that, in females, stimulates the graafian follicles of the ovary and assists in follicular maturation and the secretion of estradiol; in the male it stimulates the epithelium of the seminiferous tubules and is partly responsible for spermatogenesis
Identifier: MP:0001749
Synonyms: suppressed follicle stimulating hormone levels; suppressed FSH levels
Parent terms: is a decreased circulating follicle stimulating hormone level
